Organism: Homo sapiens
Source: DSigDB
Evidence: PubChem bioassay activity

Targets (9):
- NPC1 (NPC intracellular cholesterol transporter 1): Potency 3.5481 uM
- BRCA1 (BRCA1 DNA repair associated): Potency 7.0795 uM
- NR0B1 (nuclear receptor subfamily 0 group B member 1)
- RAB9A (RAB9A, member RAS oncogene family): Potency 2.5119 uM
- STAT1 (signal transducer and activator of transcription 1)
- SMN2 (survival of motor neuron 2, centromeric): Potency 12.5893 uM
- RELA (RELA proto-oncogene, NF-kB subunit)
- NFKB1 (nuclear factor kappa B subunit 1)
- TTR (transthyretin)

Compound: N-phenyl-1H-pyrazole-3-carboxamide
